Spondylocostal dysostosis 2
Homo sapiens, Enrichr library Rare Diseases AutoRIF Gene Lists

Set type: genes associated with a disease
Resource: https://amp.pharm.mssm.edu/geneshot/

Genes (21):
ARSD, CPM, DLL3, FLNB, HES1, HES7, HEY2, IDE, JAG1, LFNG, MEOX1, MESP2, MMAA, NOTCH1, NOTCH2, NOTCH3, PAX1, PAX9, PTER, SCD, TBX6
